GO term: oligosaccharyl transferase activity
Species: Canis lupus familiaris
Database: Gene Ontology annotations
Description: Catalysis of the transfer of a oligosaccharyl group to an acceptor molecule, typically another carbohydrate or a lipid.
Identifier: GO:0004576
Synonyms: oligosaccharide transferase activity
Parent terms: is a hexosyltransferase activity
Child terms with annotated genes: dolichyl-diphosphooligosaccharide-protein glycotransferase activity (2)
Aspect: molecular function
Evidence codes: IEA electronic annotation

Genes annotated directly (2):
- STT3A (STT3 oligosaccharyltransferase complex catalytic subunit A): enables, IEA
- STT3B (STT3 oligosaccharyltransferase complex catalytic subunit B): enables, IEA
